Organism: Mus musculus
Source: Alliance of Genome Resources disease annotations
Evidence codes: IEA electronic annotation

Associated genes (2):
- Cad (carbamoyl-phosphate synthetase 2, aspartate transcarbamylase, and dihydroorotase): implicated via orthology, IEA based on pyr-1 (Cel)
- Umps (uridine monophosphate synthetase): implicated via orthology, IEA based on UMPS (Hsa), umps-1 (Cel)

Disease: orotic aciduria
A pyrimidine metabolic disorder that is characterized by an excessive secretion of orotic acid in urine.
Identifier: DOID:0050833
Synonyms: hereditary orotic aciduria; hereditary orotic aciduria, type 1; OPRT AND ODC DEFICIENCY; Orotate phosphoribosyltransferase and omp decarboxylase deficiency; OROTATE PHOSPHORIBOSYLTRANSFERASE AND OROTIDYLIC DECARBOXYLASE DEFICIENCY; Oroticaciduria 1
Parent terms: is a pyrimidine metabolic disorder; is a purine-pyrimidine metabolic disorder
